lethal congenital contracture syndrome 2
Homo sapiens, Alliance of Genome Resources disease annotations

A lethal congenital contracture syndrome that can be that has material basis in homozygous mutation in the ERBB3 gene on chromosome 12q13.

Identifier: DOID:0060560
Synonyms: LCCS2; multiple contracture syndrome, Israeli-Bedouin type; multiple contracture syndrome, Israeli Bedouin type A
Parent terms: is a lethal congenital contracture syndrome
Evidence codes: IAGP association of genotype and phenotype

Associated genes (1):
- ERBB3 (erb-b2 receptor tyrosine kinase 3): implicated, IAGP
